Organism: Homo sapiens
Source: Rat Genome Database disease ontology annotations
Evidence codes: EXP inferred from experiment; IAGP association of genotype and phenotype; ISO sequence orthology

Genes annotated directly (4):
- D2HGDH (D-2-hydroxyglutarate dehydrogenase): EXP from CTD
- IDH2 (isocitrate dehydrogenase (NADP(+)) 2): EXP from CTD PMID:27469509
- L2HGDH (L-2-hydroxyglutarate dehydrogenase): EXP from CTD PMID:15385440; IAGP from ClinVar PMID:17576681; IAGP PMID:26208971; 1 more
- SLC25A1 (solute carrier family 25 member 1): EXP from CTD; IAGP PMID:23561848; IAGP from ClinVar PMID:25741868

Disease: 2-hydroxyglutaric aciduria
An amino acid metabolic disorder that is an autosomal recessive neurometabolic disorder characterized by the significant elevation of urinary levels of hydroxyglutaric acid causing progressive brain damage.
Identifier: DOID:0050573
Synonyms: 2-Hga; 2-hydroxyglutaricaciduria
Parent terms: is a Metabolic Brain Diseases, Inborn; is a amino acid metabolic disorder
Child terms with annotated genes: L-2-hydroxyglutaric aciduria (1); D-2-hydroxyglutaric aciduria (2); combined D-2- and L-2-hydroxyglutaric aciduria (1)
